# negative regulation of DNA-dependent DNA replication

Organism: Homo sapiens
Source: miEAA, miRPathDB GO Biological process mature

microRNAs (6):
hsa-miR-182-5p hsa-miR-1911-5p hsa-miR-99a-3p hsa-miR-99b-3p hsa-miR-92a-1-5p hsa-miR-193b-3p
